Organism: Homo sapiens
Source: KEA3, Cheng.KSIN library
Content: kinase-substrate interactions compiled by Cheng and colleagues

Substrates (30):
FHL2, HDAC8, CAMKK1, CCND1, MIS18BP1, SF3B1, MTA1, MDFI, ERF, H3-3A, ZMYM3, PRKACA, GCNA, HSFY1, PRDM1, HNF1A, ZNF692, UHMK1, MAPK8, SMAD3, ZNF626, ZNF606, MAPK1, PRKACB, ZYX,
ZNF519, NFATC4, CDKN1A, NPM1, HCLS1

Kinase: DYRK1B (dual specificity tyrosine phosphorylation regulated kinase 1B)
